familial atrial fibrillation 12
Homo sapiens, Rat Genome Database disease ontology annotations

A familial atrial fibrillation that has material basis in heterozygous mutation in the ABCC9 gene on chromosome 12p12.1.

Identifier: DOID:0061380
Synonyms: ATFB12
Parent terms: is a familial atrial fibrillation; is a autosomal dominant disease
Evidence codes: IAGP association of genotype and phenotype

Genes annotated directly (1):
- ABCC9 (ATP binding cassette subfamily C member 9): IAGP from ClinVar; IAGP from OMIM; IAGP from ClinVar PMID:16199547; 3 more
